Structure: Kolmer-Agduhr neuron
Species: Danio rerio
Database: Alliance of Genome Resources curated wild-type expression
Description: Kolmer-Agduhr neurons are ciliated GABAergic neurons that contact the central canal of the spinal cord and have ipsilateral ascending axons. KA neurons are the dorsal population of CSF-cNs that originate from pMN. The apical extension of dorsal CSF-cNs is more extended along the border of the central canal  than for ventral CSF-cNs. Dorsal CSF-cNs contact V0-v cells and project onto CoPA sensory interneuron and respond to lateral bending of the spinal cord.
Identifier: ZFA:0005240
Synonyms: dorsal CSF-cN; dorsal CSF-cNs; KA cell; KA interneuron; KA neuron; Kolmer-Agduhr cell
Parent terms: is a cerebrospinal fluid contacting neuron
Aspect: zebrafish anatomy

Genes expressed here (13):
- gabra4 (gamma-aminobutyric acid type A receptor subunit alpha4): (Hatching:Long-pec, RNA in situ) PMID:41416012
- gad1b (glutamate decarboxylase 1b): (Pharyngula:Prim-5, RNA in situ) PMID:39845513; (Pharyngula:Prim-5, RNA in situ) PMID:30760481; 1 more
- gata2a (GATA binding protein 2a): (Pharyngula:Prim-5, RNA in situ) PMID:29651232
- gata3 (GATA binding protein 3): (Pharyngula:Prim-5, RNA in situ) PMID:29651232
- pkd1l2a (polycystic kidney disease 1 like 2a): (Pharyngula:Prim-5, RNA in situ) PMID:28271061; (Larval:Day 4, RNA in situ) PMID:28271061
- pkd2l1 (polycystic kidney disease 2-like 1): (Adult, RNA in situ) PMID:24834029; (Pharyngula:Prim-5, RNA in situ) PMID:29651232; 4 more
- sim1a (SIM bHLH transcription factor 1a): (Pharyngula:Prim-15, RNA in situ) PMID:29651232; (Pharyngula:Prim-5, RNA in situ) PMID:29651232
- sox1a (SRY-box transcription factor 1a): (Pharyngula:Prim-5, RNA in situ) PMID:29651232; (Pharyngula:Prim-5, RNA in situ) PMID:30760481
- sox1b (SRY-box transcription factor 1b): (Pharyngula:Prim-5, RNA in situ) PMID:29651232; (Pharyngula:Prim-5, RNA in situ) PMID:30760481
- sst1.1 (somatostatin 1, tandem duplicate 1): (Pharyngula:Prim-5, RNA in situ) PMID:29651232
- tal1 (T-cell acute lymphocytic leukemia 1): (Pharyngula:Prim-5, RNA in situ) PMID:29651232
- tal2 (T-cell acute lymphocytic leukemia 2): (Pharyngula:Prim-5, RNA in situ) PMID:29651232; (Pharyngula:Prim-5, RNA in situ) PMID:24595292; 1 more
- urp1 (urotensin-related peptide 1): (Pharyngula:Prim-5, RNA in situ) PMID:29651232
